Organism: Rattus norvegicus
Source: miEAA, GO Annotations indirect mature

microRNAs (1):
rno-let-7d-5p

microRNA set: phthalate metabolic process (GO:0018963)
